Disease: T Cell Immunodeficiency Primary
Species: Homo sapiens
Database: Rat Genome Database disease ontology annotations
Identifier: DOID:9003794
Synonyms: Primary T-Cell Immunodeficiency Disorders
Parent terms: is a primary immunodeficiency disease
Evidence codes: EXP inferred from experiment

Genes annotated directly (1):
- ZAP70 (zeta chain of T cell receptor associated protein kinase 70): EXP from CTD PMID:8124727
